# neutral sphingomyelin phosphodiesterase activity

Organism: Homo sapiens
Source: Gene Ontology annotations
Aspect: molecular function
Evidence codes: IEA electronic annotation

Catalysis of the reaction: H2O + sphingomyelin = ceramide + choline phosphate + H+ in a neutral environment.

Genes annotated directly (1):
- SMPD3 (sphingomyelin phosphodiesterase 3): enables, IEA

Identifier: GO:0061751
Synonyms: neutral SMase; neutral sphingomyelinase
Parent terms: is a sphingomyelin phosphodiesterase activity
